# CTD-2313J17.5

Organism: Homo sapiens
Source: miEAA, NPInter mature

microRNAs (1):
- hsa-miR-106a-3p
